Organism: Homo sapiens
Source: LncTarD

Positively regulated targets (1):
- RAD51 (RAD51 recombinase): Gastric adenocarcinoma, ceRNA(miR-320a), apoptosis process(+);ATF6 signaling pathway(+); PMID 34446134

Regulator (lncRNA or gene): TSIX (TSIX transcript, XIST antisense RNA)
